negative regulation of mitochondrial DNA replication
Sus scrofa, Gene Ontology annotations

Any process that decreases the rate, frequency or extent of the process in which new strands of DNA are synthesized in the mitochondrion.

Identifier: GO:0090298
Parent terms: is a regulation of mitochondrial DNA replication; is a negative regulation of mitochondrial DNA metabolic process; is a negative regulation of DNA-templated DNA replication
Regulates: negatively regulates mitochondrial DNA replication
Aspect: biological process
Evidence codes: IEA electronic annotation

Genes annotated directly (1):
- LIG3 (DNA ligase 3): involved in, IEA
